Organism: Homo sapiens
Source: DisGeNET, all sources
Class: Congenital Abnormality

Score 0.1 to 0.3 (170):
FGFR3 AKT1 APC BBS1 BBS2 BBS4 BLM BMP4 BRCA1 BRCA2 CDH1 CDH3 CHRNG COL7A1 CTNND1 CTNND2 DHCR7 DHODH DLX5 DLX6 DVL1 DVL3 DYRK1A EFNB1 MEGF8
ERCC4 ERF MECOM EZH2 FANCA FANCC FANCD2 FANCE FANCB FANCF FANCG GPC4 FGD1 FGFR1 FGFR2 FLI1 FLNB FZD2 GJA1 GPC3 GLI3 HOXA11 HOXD13 RBPJ IRF6
KCNJ8 LFNG LRP4 MYH3 NEK1 NOTCH1 NPHP1 ROR2 PIK3CA PTEN NECTIN1 RAD51 RAD51C RB1 REV3L RPL10 SHH SMO TBX5 TWIST1 UBE3A WNT5A WNT10B XRCC2 SEM1
MKKS GDF5 RBM10 NAA10 OFD1 IKBKG TP63 EED BTRC SEMA5A NOG ADAMTS3 HDAC4 BMS1 PTDSS1 WASHC5 RBM8A MED12 ABCC9 SF3B4 MAD2L2 DLL3 GJB6 SDCCAG8 PNPLA6
IFT27 TRIM32 PLXND1 SPECC1L GRIP1 SUZ12 TCTN3 KIFBP IFT172 PHGDH BBS9 CCDC22 UBE2T WDPCP IFT52 RAB23 RIPK4 DLL4 LZTFL1 BCOR MKS1 FANCL RFWD3 BBS7 FANCI
FERMT1 IFT122 SALL4 ARHGAP31 WDR35 DOCK6 FANCM WDR19 EPS15L1 PIEZO2 SMOC1 NSD1 LMBR1 NXN PORCN FAT4 ROGDI PALB2 BBS10 FRAS1 CEP290 BRIP1 ARL6 SLX4 HES7
NEK9 BBIP1 IFT43 TTC8 BBS5 RIPPLY2 MESP2 CCBE1 CKAP2L ARL6IP6 ESCO2 CFAP418 VPS13B BBS12 TMEM256 EOGT FREM2 KIF7 BHLHA9 TMEM256-PLSCR3

Score below 0.1, mostly text-mined (1):
- CACNA1C (calcium voltage-gated channel subunit alpha1 C)

Disease: Syndactyly of fingers
UMLS: C0221352
